# TTC9C

Organism: Homo sapiens
Source: miEAA, NPInter mature

microRNAs (23):
hsa-miR-125b-1-3p, hsa-miR-143-3p, hsa-miR-151a-3p, hsa-miR-19a-3p, hsa-miR-19b-1-5p, hsa-miR-19b-2-5p, hsa-miR-202-3p, hsa-miR-205-3p, hsa-miR-2113, hsa-miR-24-2-5p, hsa-miR-296-3p, hsa-miR-298, hsa-miR-3174, hsa-miR-4257, hsa-miR-431-3p, hsa-miR-4330, hsa-miR-485-3p, hsa-miR-544a, hsa-miR-548c-3p, hsa-miR-548u, hsa-miR-6884-5p, hsa-miR-708-3p, hsa-miR-765
